Set: PMC9019898-MOL2-16-1746-s004.xlsx-Sheet1-Acute Inflammatory Response Up
Species: Homo sapiens
Database: Enrichr library Rummagene signatures
Study: PMC9019898
Set type: gene sets mined from supplementary tables of open-access papers
Resource: https://rummagene.com/

Labelled up (29):
- ADAM8 (ADAM metallopeptidase domain 8)
- C3 (complement C3)
- CCL5 (C-C motif chemokine ligand 5)
- CCR2 (C-C motif chemokine receptor 2)
- CCR7 (C-C motif chemokine receptor 7)
- CNR1 (cannabinoid receptor 1)
- CREB3L3 (cAMP responsive element binding protein 3 like 3)
- F12 (coagulation factor XII)
- FCER1A (Fc epsilon receptor Ia)
- FCER1G (Fc epsilon receptor Ig)
- FFAR2 (free fatty acid receptor 2)
- FFAR3 (free fatty acid receptor 3)
- GPR42 (G protein-coupled receptor 42)
- IL1B (interleukin 1 beta)
- IL6 (interleukin 6)
- IL6ST (interleukin 6 cytokine family signal transducer)
- KLKB1 (kallikrein B1)
- NPY5R (neuropeptide Y receptor Y5)
- OSM (oncostatin M)
- OSMR (oncostatin M receptor)
- PIK3CG (phosphatidylinositol-4,5-bisphosphate 3-kinase catalytic subunit gamma)
- PLA2G4A (phospholipase A2 group IVA)
- PTGER3 (prostaglandin E receptor 3)
- PTGS2 (prostaglandin-endoperoxide synthase 2)
- TAC1 (tachykinin precursor 1)
- TNF (tumor necrosis factor)
- TNFRSF11A (TNF receptor superfamily member 11a)
- TNFSF11 (TNF superfamily member 11)
- ZP3 (zona pellucida glycoprotein 3)
